GO term: heterotetrameric polyprenyl diphosphate synthase complex
Species: Drosophila melanogaster
Database: Gene Ontology annotations
Description: A heterotetrameric complex located in the mitochondrial inner membrane that possesses polyprenyl diphosphate synthase activity involved in the synthesis of the isoprenoid chain of ubiquinone whose length varies between organisms. In S. pombe it is a heterotetramer of Dlp1 and Dps1.
Identifier: GO:0032478
Parent terms: is a polyprenyl diphosphate synthase complex; is a inner mitochondrial membrane protein complex
Aspect: cellular component
Evidence codes: IEA electronic annotation; ISS sequence or structural similarity

Genes annotated directly (2):
- Pdss2 (Decaprenyl diphosphate synthase subunit 2): part of, ISS
- qless (qless): part of, ISS; IEA
